GO term: phosphatidylcholine floppase activity
Species: Arabidopsis thaliana
Database: Gene Ontology annotations
Description: Catalysis of the movement of phosphatidylcholine from the cytosolic to the exoplasmic leaflet of a membrane, using energy from the hydrolysis of ATP.
Identifier: GO:0090554
Synonyms: phosphatidylcholine floppase activity (cytosolic to exoplasmic leaflet)
Parent terms: is a phosphatidylcholine intramembrane carrier activity; is a floppase activity
Aspect: molecular function
Evidence codes: IDA direct assay

Genes annotated directly (1):
- AT3G25610 (ATPase E1-E2 type family protein / haloacid dehalogenase-like hydrolase family protein): enables, IDA PMID:26212235
